microRNA set: chr3 17795662 17795741
Species: Mus musculus
Database: miEAA, miRBase Cluster precursor

microRNAs (2):
- mmu-mir-124-2
- mmu-mir-124b
